Transcription Cis-Regulatory Region Binding (GO:0000976)
Homo sapiens, Enrichr library GO Molecular Function 2026

Set type: genes annotated to a Gene Ontology molecular function
Resource: http://www.geneontology.org/

Genes (602):
MEF2D, PURG, DMRT1, PRDM5, FOXD3, SOX7, GRHL1, HMGB1, TAF2, SOX18, ZUP1, ZNF627, ENO1, FIGLA, ZNF554, AEBP1, SMAD2, ZNF391, ASCL3, MTERF3, PHOX2B, SREBF1, EPAS1, KLF4, ERBB4,
RFX5, VEZF1, DACH1, NFATC4, DHX36, MTF1, FOXK1, ZNF177, ZNF705B, CHD3, SMAD3, KMT2D, SUV39H2, SMAD4, HEY2, ZNF619, ZNF746, SPI1, CUX2, ZNF225, ATF6B, NFYA, ZNF614, PLAGL1, RNF10,
HAND2, TFAP2C, GABPB2, FOXF2, GATA5, ALX3, ZNF484, FOXN2, E2F2, SIM2, LHX3, NCOR1, EGR2, HMGA2, GBX2, ZNF587B, FOSL2, CDX1, MSX2, TNF, TFAP4, RB1, FOXN1, STOX1, RUNX1,
XBP1, CDC5L, ZNF566, GATA1, ZNF70, ZNF35, YY2, ZNF529, CREM, ZNF559, FLI1, PHOX2A, HOXD4, BRD4, MXI1, BARX2, SIX1, NR1D1, ZBTB10, VSX2, OSR2, MEF2A, ZNF568, HOXD3, TBL1X,
ZNF112, ZFP64, ESX1, RREB1, E2F1, PROX1, RFXAP, FOS, HIF1A, HHEX, ZNF507, SUV39H1, ZNF625, ZNF721, TP63, CTCF, RFX6, LMX1B, STAT3, ATF3, ZNF99, ZNF395, MYOG, NHLH1, ZFP90,
CDX2, HMX2, FERD3L, HIF3A, HSF2, CREB3L2, ZNF335, ZNF658, POLRMT, SNCA, RUNX3, SETX, ZNF142, ZNF79, ZNF791, PURB, VSX1, ZNF641, SCRT1, ARID5A, MAX, ZSCAN2, FOXI1, ZNF57, ZBTB14,
ZNF124, PAX8, OTP, PRDX5, STOX2, MSX1, ELL2, BARHL2, ZNF436, DUX4, SOX13, PRDM16, MYOD1, HNF1A, ZNF227, ZNF384, ZNF823, ZNF229, ZNF442, YY1, ZNF493, ZNF180, DMBX1, PARK7, ZNF268,
ZBTB17, TWIST1, SATB1, ZNF574, MEN1, PPARG, AR, ZNF319, ZNF709, CREB3L1, ZNF133, ZNF878, IRF1, NR1I3, ZBTB48, LMX1A, FOXH1, ZNF785, RARA, SOX9, ZNF267, ZNF91, ZNF778, KLF10, NKX3-1,
AIRE, ACTN4, TCF7, ZNF705D, ZNF717, MACROH2A1, ELL3, ZNF700, NR1H3, ELK3, TWIST2, BAHD1, ZBED6, ZNF599, XRCC6, AGO1, NANOG, ASCL1, CREB3L3, ZNF668, ATF5, TFCP2, TCF23, ZNF836, ZNF14,
THAP11, MLXIP, BRCA1, JUND, OVOL2, DUXB, POGZ, ZNF850, MSC, ZNF337, PAX6, ZNF197, ZNF404, ATF6, NPAS3, PRDM2, HMX3, ZNF589, ZNF440, FOXN4, HINFP, HOXC13, HOXC8, MZF1, NFIL3,
HAND1, NFX1, GATA6, ZNF786, ZNF75A, TFEB, FOXC2, GATA4, TFDP3, ZNF143, CIC, ZNF606, KLF1, ZNF639, NFKB1, ZNF615, DEAF1, ZNF669, ZNF517, PIAS1, ARX, USF3, ZNF563, ZNF462, ESRRB,
ZNF729, ZNF107, CDK5RAP2, HMGA1, LONP1, ALX1, E4F1, NPM1, LOC124905412, POU5F1, BARX1, ZNF764, NPAS4, ZNF891, EGR1, HMX1, STAT6, GLIS2, ZNF550, MAFK, PRDM10, DLX5, ZBTB20, TBL1XR1, GLI3,
TFAP2A, HDAC1, TFAP2E, ARNT, DRAP1, BBX, HOXD9, HNRNPL, BHLHA9, E2F8, ZNF169, KLF15, ZNF674, ZNF705G, PITX2, BASP1, ATF4, FOXN3, LHX5, ZNF594, MMP12, RXRB, CARM1, PBX2, ISL1,
NFE2L2, ZNF846, FOXK2, RELA, MLX, GRHL2, GLI1, TFE3, ZNF491, SIM1, AHR, SOX11, TFAP2D, SCX, TFDP1, NFYB, ZNF48, SNAPC3, DLX2, ARID4B, ZNF226, ZNF343, ZNF44, ZBED3, ZFP69B,
SATB2, SOX6, GBX1, MYC, ARID4A, KCNH2, ZFP69, TBP, PER2, PURA, ZNF10, POU2F2, PRDM9, ZNF208, TP73, ZNF768, KDM5A, ETS1, ZBED2, NR2C2, NKX2-2, E2F6, NR1I2, ZNF696, SOX4,
ZNF875, HMGB2, RORA, ZNF69, ZFHX3, FOXJ1, LHX8, MEF2C, NPAS1, PEG3, RHOXF2B, DBP, DLX3, ATF2, ASCL2, ZFP3, ZNF33A, ZNF175, NKX2-1, TFAM, ZNF425, HDAC5, ZNF473, ZNF433, ISX,
ARID5B, ZNF217, ZNF101, DUX1, TAF9, ZNF814, LEF1, ZFP37, TBX22, STAT1, CEBPB, SOX12, ZNF705A, MIXL1, ZFP41, ZBTB4, HOXB1, ELL, ZNF560, TAF4, ZNF263, ALX4, HOXD8, SFPQ, E2F7,
SALL2, ZNF582, TFAP2B, ZNF585B, ZNF80, AGO2, BRD7, KLF11, ZNF407, RBL2, NR5A2, ATF1, SOX17, THRA, ZNF808, ZNF544, HDAC4, LHX2, SMARCA2, IRF2, NFYC, ZNF749, XRCC5, LHX9, ZNF516,
YAP1, WT1, ATMIN, ZNF585A, KLF17, PER1, TCF24, PTF1A, SP3, ETV5, ETV7, HOXC10, ANKRD23, CUX1, GABPB1, TCF15, ADNP, ZNF439, SNAI1, GATA3, MNT, AHRR, HESX1, ZNF557, GABPA,
RBBP5, LHX1, FOXC1, ZNF398, ZNF441, JPH2, CTCFL, ZNF782, DUX3, FOXF1, LHX4, RBL1, ZBTB8A, ZNF25, DDIT3, DRGX, SOX5, ZNF596, SNAI2, ASH2L, ZNF579, MESP1, ZNF620, MACROH2A2, RHOXF2,
ZNF487, ZNF841, ZNF512B, ETV6, REST, PER3, RXRA, ZNF513, BCOR, SOHLH1, XRN2, ZNF443, ZNF174, ZNF33B, CREBRF, CASZ1, ZNF3, ZNF224, BMAL1, ZFP62, TBX20, BARHL1, ZNF521, FOXA3, ZBED4,
NKX2-5, RHOXF1, TIPARP, HEY1, ISL2, ZNF43, E2F3, IKZF5, HNF4A, HOXB8, NR1H4, TCF21, TAL1, ZNF827, SOX2, ZBTB5, ZNF629, NFXL1, DUX5, TCF3, ZNF845, ASCL4, TFDP2, PRDM14, TCF12,
TBX21, NR3C1, LHX6, SOX10, CREB3, SMAD6, ZNF799, FOXO3, ELK1, ZNF19, FOXM1, TCF7L2, ZNF555, FOXP1, ZNF266, SP1, NR5A1, ASCL5, TRPS1, ZBTB46, ZNF281, PAX2, ATOH7, ZNF558, ZFP57,
GFI1, ZNF556, RFXANK, ZNF248, DUXA, CDX4, ZNF770, ZNF844, HSF1, OSR1, FOXA1, JMJD8, ZNF77, NFE2, ZNF600, PBX1, RFX3, FOXA2, ZNF20, UHRF1, ZNF684, TP53, CRY2, CEBPA, JUN,
TAF7, CRX
